Organism: Homo sapiens
Source: Rat Genome Database disease ontology annotations
Evidence codes: IAGP association of genotype and phenotype

Genes annotated directly (1):
- POPDC3 (popeye domain cAMP effector 3): IAGP from OMIM

Disease: autosomal recessive limb-girdle muscular dystrophy type 26
An autosomal recessive limb-girdle muscular dystrophy characterized by adult-onset weakness that primarily affects the proximal muscles of the lower limbs that has material basis in homozygous mutation in the POPDC3 gene on chromosome 6q21.
Identifier: DOID:0061131
Synonyms: autosomal recessive limb-girdle muscular dystrophy-26; LGMDR26
Parent terms: is a autosomal recessive limb-girdle muscular dystrophy
